terminal cisterna
Xenopus tropicalis, Gene Ontology annotations

The portion of sarcoplasmic reticulum devoted to calcium ion storage and calcium ion release.

Identifier: GO:0014802
Parent terms: is a endoplasmic reticulum subcompartment; part of sarcoplasmic reticulum
Aspect: cellular component
Evidence codes: ISS sequence or structural similarity

Genes annotated directly (1):
- rtn2 (reticulon 2): located in, ISS
